Organism: Homo sapiens
Source: Rat Genome Database disease ontology annotations
Evidence codes: IEP expression pattern

Genes annotated directly (2):
- KDR (kinase insert domain receptor): disease progression, IEP PMID:26498950
- PTGS1 (prostaglandin-endoperoxide synthase 1): disease progression, IEP PMID:26498950

Further genes annotated to more specific terms (3):
- MIR155 (microRNA 155)
- MTUS1 (microtubule associated scaffold protein 1)
- UCHL1 (ubiquitin C-terminal hydrolase L1)

Disease: salivary gland carcinoma
A salivary gland cancer that has material basis in epithelial cells.
Identifier: DOID:0050904
Parent terms: is a carcinoma; is a salivary gland cancer
Child terms with annotated genes: salivary gland adenoid cystic carcinoma (3)
